Compound: Plumbagin
Species: Homo sapiens
Database: DSigDB
Evidence: ChEMBL activity

Targets (10):
- ALDH1A1 (aldehyde dehydrogenase 1 family member A1): Potency 15848.9 nM
- EGFR (epidermal growth factor receptor)
- ERBB2 (erb-b2 receptor tyrosine kinase 2)
- HPGD (15-hydroxyprostaglandin dehydrogenase): Potency 25118.9 nM
- HSD17B10 (hydroxysteroid 17-beta dehydrogenase 10): Potency 12589.3 nM
- KDM4E (lysine demethylase 4E): Potency 8912.5 nM
- MAPK1 (mitogen-activated protein kinase 1): Potency 5623.4 nM; Potency 7079.5 nM
- MAPT (microtubule associated protein tau): Potency 2238.7 nM; Potency 891.3 nM; Potency 3162.3 nM; Potency 631.0 nM
- RELA (RELA proto-oncogene, NF-kB subunit)
- TP53 (tumor protein p53): Potency 6309.6 nM; Potency 794.3 nM; Potency 3981.1 nM; Potency 10000.0 nM
